GO term: protein serine/threonine kinase activity
Species: Caenorhabditis elegans
Database: Gene Ontology annotations
Description: Catalysis of the reactions: ATP + protein serine = ADP + protein serine phosphate, and ATP + protein threonine = ADP + protein threonine phosphate.
Identifier: GO:0004674
Parent terms: is a protein kinase activity
Child terms with annotated genes: transmembrane receptor protein serine/threonine kinase activity (4); AMP-activated protein kinase activity (1); calcium/calmodulin-dependent protein kinase activity (8); myosin light chain kinase activity (2); cyclic nucleotide-dependent protein kinase activity (4); cyclin-dependent protein serine/threonine kinase activity (14); eukaryotic translation initiation factor 2alpha kinase activity (4); diacylglycerol-dependent serine/threonine kinase activity (7); G protein-coupled receptor kinase activity (2); MAP kinase activity (15); MAP kinase kinase kinase activity (6); ribosomal protein S6 kinase activity (2); pyruvate dehydrogenase (acetyl-transferring) kinase activity (1); MAP kinase kinase kinase kinase activity (1); RNA polymerase II CTD heptapeptide repeat kinase activity (5); calcium-dependent protein serine/threonine kinase activity (4); histone H3T11 kinase activity (5); tau-protein kinase activity (3); histone H3T3 kinase activity (11); Rho-dependent protein serine/threonine kinase activity (1)
Aspect: molecular function
Evidence codes: IBA biological aspect of ancestor; IDA direct assay; IEA electronic annotation; IMP mutant phenotype; ISS sequence or structural similarity; NAS non-traceable author statement; TAS traceable author statement

Genes annotated directly (59):
- mom-4 (Mitogen-activated protein kinase kinase kinase mom-4): enables, IDA PMID:10391246; IDA (has input lit-1) PMID:25548171; IEA
- cdkl-1 (Cyclin-dependent kinase-like 1;cyclin-dependent kinase): enables, IBA; ISS (part of non-motile cilium assembly; occurs in ciliary transition zone) PMID:29420175
- kgb-1 (GLH-binding kinase 1): enables, IDA (has input fos-1) PMID:23437011
- pdk-1 (3-phosphoinositide-dependent protein kinase 1): enables, IDA PMID:11274160; IMP (has input akt-1; has input akt-2; has input sgk-1) PMID:15068796; IEA; IBA
- mps-1 (MiRP K channel accessory Subunit): enables, IDA PMID:16222231; IMP (has input shw-3) PMID:19387491; IDA (has input shw-3) PMID:23233530
- cdk-1 (Cyclin-dependent kinase 1): enables, IDA (has input sas-6) PMID:40410380; IEA
- plk-1 (Serine/threonine-protein kinase plk-1): enables, IDA PMID:23695676; IDA (has input knl-1) PMID:26119738; IDA (has input npp-1; has input npp-4; has input npp-11) PMID:29065307; IDA (has input lmn-1) PMID:33030429; 7 more
- sgk-1 (Serine/threonine-protein kinase sgk-1): enables, IDA (has input daf-16) PMID:15068796; IDA (has input skn-1; has input daf-16) PMID:18358814; IEA; IBA
- par-4 (Serine/threonine-protein kinase par-4): enables, IMP (has input aak-2) PMID:18408008; IMP (has input par-1) PMID:20110331; IEA; IBA; 1 more
- pmk-3 (Mitogen-activated protein kinase pmk-3;mitogen-activated protein kinase): enables, IDA PMID:11703092; IBA; IEA
- unc-22 (Twitchin;non-specific serine/threonine protein kinase): enables, IDA PMID:8063727; IDA PMID:9022668; IEA
- smg-1 (Serine/threonine-protein kinase smg-1): enables, IMP (has input smg-2) PMID:15314158; IEA; IBA
- pig-1 (Maternal embryonic leucine zipper kinase): enables, IMP (happens during embryo development) PMID:28659600; IEA; IBA; ISS PMID:16774992
- chk-2 (Serine/threonine-protein kinase chk-2): enables, IDA (has input him-8) PMID:41071891; IEA; IBA
- air-1 (Aurora kinase): enables, IDA (has input klp-7) PMID:26168236; IEA
- let-502 (Rho-associated protein kinase let-502): enables, IEA; ISS PMID:9042856
- pmk-1 (Mitogen-activated protein kinase pmk-1): enables, IDA (has input skn-1) PMID:16166371; IBA
- gck-3 (Germinal center kinase 3): enables, IDA PMID:20595048; IEA; IBA
- W04B5.5 (non-specific serine/threonine protein kinase): enables, IDA PMID:11274160; IEA; IBA
- taf-1 (Bromo domain-containing protein;Transcription initiation factor TFIID subunit 1): enables, ISS PMID:14726532
- akt-2 (Serine/threonine-protein kinase akt-2): enables, IDA (has input daf-16) PMID:15068796; IDA (has input skn-1; has input daf-16; has input skn-1) PMID:18358814; IEA; IBA
- ire-1 (Serine/threonine-protein kinase;non-specific serine/threonine protein kinase): enables, IEA; IBA; ISS PMID:11779465
- famk-1 (Extracellular serine/threonine protein kinase CeFam20): enables, IDA PMID:23754375; IEA; IBA
- vrk-1 (Serine/threonine-protein kinase VRK1): enables, IDA (has input aak-2) PMID:32937443; IEA; IBA
- wee-1.3 (Membrane-associated tyrosine- and threonine-specific cdc2-inhibitory kinase wee-1.3): enables, TAS PMID:12397109; IEA
- unc-51 (Serine/threonine-protein kinase unc-51): enables, IDA (has input unc-51; has input unc-14; has input vab-8) PMID:15539493; IDA (has input phip-1) PMID:36278516; IEA; IBA; 1 more
- kin-29 (Serine/threonine-protein kinase kin-29): enables, IDA (has input hda-4) PMID:17170704; IEA; IBA
- mpk-1 (Mitogen-activated protein kinase mpk-1): enables, IDA (has input skn-1) PMID:20624915; IMP (has input nos-3) PMID:21571224; IBA
- dkf-2 (Serine/threonine-protein kinase dkf-2): enables, IDA PMID:17728253; IBA
- kin-20 (Casein kinase I isoform delta): enables, IMP PMID:31910362; IEA; IBA
- Y105C5A.24 (Protein kinase domain-containing protein): enables, IBA; IEA
- tpa-1 (Protein kinase C-like 1): enables, IMP PMID:23072806; IEA; IBA
- kin-1 (cAMP-dependent protein kinase catalytic subunit): enables, ISS (has input alg-1) PMID:36516777
- spk-1 (Serine/threonine-protein kinase spk-1): enables, IDA PMID:11091073; IDA (has input rsp-3) PMID:11091073; IEA; IBA
- nekl-3 (Serine/threonine-protein kinase nekl-3): enables, IDA (has input osm-3) PMID:40272473; IDA (has input osm-3) PMID:40497557; IBA
- pat-4 (Integrin-linked protein kinase homolog pat-4): enables, ISS PMID:12015115
- air-2 (Aurora/IPL1-related protein kinase 2): enables, IDA (has input rec-8) PMID:11940606; IDA (has input icp-1) PMID:12048181; IDA (has input bmk-1; has input icp-1; has input air-2) PMID:15548597; IDA (has input tlk-1) PMID:15916946; 2 more
- cst-1 (Serine/threonine-protein kinase cst-1 37kDa subunit): enables, IEA; IBA; ISS (happens during cellular response to oxidative stress) PMID:11278283
- kin-19 (Casein kinase I isoform alpha): enables, IEA; IBA; ISS PMID:10517632
- let-363 (Target of rapamycin homolog): enables, IDA (has input rsp-6; has input aly-2; has input epg-3; has input vav-1) PMID:35479415; IEA; IBA
- par-1 (Serine/threonine-protein kinase par-1): enables, IDA (has input mex-5) PMID:21925318; IDA (has input par-3) PMID:21983565; IDA (has input lin-5) PMID:27711157; IDA (has input daf-16; part of insulin-like growth factor receptor signaling pathway) PMID:41381452; 1 more
- dkf-1 (Serine/threonine-protein kinase dkf-1): enables, IDA PMID:16613841; IDA PMID:16613842; IDA PMID:17728253; IBA
- gck-1 (Germinal center kinase 1;non-specific serine/threonine protein kinase): enables, IMP (occurs in excretory canal; part of renal system development) PMID:25743393; IEA; IBA
- mbk-2 (Dual specificity tyrosine-phosphorylation-regulated kinase mbk-2): enables, IDA (has input oma-1) PMID:16289132; IDA (has input oma-1; has input mei-1) PMID:16338136; IDA PMID:16343905; IDA (has input mex-5) PMID:18199581; 4 more
- dyf-5 (Serine/threonine-protein kinase dyf-5): enables, IDA (has input ift-74) PMID:35969738; IDA (has input osm-3) PMID:38806659; IEA; IBA; 1 more
- wts-1 (Serine/threonine-protein kinase WARTS homolog): enables, IMP (has input yap-1) PMID:23396260; IEA; IBA
- pkc-1 (Protein kinase C;Protein kinase C-like 1B): enables, NAS PMID:21143768; IEA; IBA
- zyg-1 (putative serine/threonine-protein kinase zyg-1): enables, IDA PMID:11371350; IDA (has input sas-6) PMID:20059959; IDA (has input sas-6) PMID:23673331; IDA (has input sas-5) PMID:38744971; 1 more
- gsk-3 (Glycogen synthase kinase-3): enables, IDA (has input oma-1; has input oma-2) PMID:16289132; IDA (has input wrm-1) PMID:23431196; IEA; IBA
- lit-1 (Serine/threonine kinase NLK): enables, IDA (has input pop-1) PMID:10380924; IDA PMID:12651889; IDA (has input pop-1) PMID:15066285; IDA (has input lit-1; has input pop-1; has input wrm-1) PMID:23431196; 3 more
- pkc-3 (Protein kinase C-like 3): enables, IDA PMID:11134025; IMP (has input par-2) PMID:16459299; IDA (has input par-3) PMID:20678977; IDA (has input lin-5) PMID:21857670; 4 more
- sad-1 (Serine/threonine kinase SAD-1): enables, IDA PMID:18808695; IDA (has input syd-2) PMID:38048304; IEA
- cdk-4 (Cyclin-dependent kinase 4 homolog): enables, IDA (has input lin-35; has input fzr-1) PMID:25562820; ISS PMID:10518501
- akt-1 (Serine/threonine-protein kinase akt-1): enables, IDA (has input daf-16) PMID:15068796; IDA (has input skn-1; has input daf-16; has input skn-1) PMID:18358814; IDA (has input osm-9) PMID:27824033; IEA; 1 more
- kin-3 (Casein kinase II subunit alpha): enables, IDA PMID:1304892; IDA (has input cgh-1) PMID:26669440; IEA; IBA
- max-2 (Serine/threonine-protein kinase max-2;non-specific serine/threonine protein kinase): enables, IDA (has input mlk-1) PMID:20008556; IEA; IBA
- plk-2 (Serine/threonine-protein kinase plk-2): enables, IDA (has input syp-5) PMID:39680026; IBA; IEA
- sma-6 (Serine/threonine-protein kinase receptor sma-6): enables, ISS PMID:9847239
- sax-1 (Serine/threonine-protein kinase sax-1): enables, IEA; IBA; ISS PMID:10982409

Genes annotated directly: enables, IEA (51):
- ark-1 (Ack-related non-receptor tyrosine kinase)
- atm-1 (Serine/threonine-protein kinase ATM)
- bub-1 (Mitotic checkpoint serine/threonine-protein kinase bub-1)
- C18C4.7 (GRIP domain-containing protein;Golgin-84)
- C49C3.10 (Protein kinase domain-containing protein)
- C55C3.8 (Protein kinase domain-containing protein)
- cdk-14 (Protein kinase domain-containing protein)
- cdk-5 (Cyclin-dependent-like kinase 5)
- chk-1 (Serine/threonine-protein kinase chk-1)
- dyf-18 (Protein kinase domain-containing protein)
- efk-1 (Eukaryotic elongation factor 2 kinase)
- egl-4 (cGMP-dependent protein kinase;cGMP-dependent protein kinase egl-4)
- F14H3.12 (non-specific serine/threonine protein kinase)
- F26A1.4 (non-specific serine/threonine protein kinase)
- F28C10.3 (Protein kinase domain-containing protein)
- F31E3.2 (Putative serine/threonine-protein kinase F31E3.2)
- F47F2.1 (cAMP-dependent protein kinase, catalytic subunit-like)
- gck-2 (Mitogen-activated protein kinase kinase kinase kinase)
- gcn-2 (Eukaryotic translation initiation factor 2-alpha kinase gcn-2)
- grk-1 (G protein-coupled receptor kinase 1)
- grk-2 (G protein-coupled receptor kinase 2)
- hasp-1 (non-specific serine/threonine protein kinase)
- hasp-2 (non-specific serine/threonine protein kinase)
- kgb-2 (Stress-activated protein kinase JNK)
- kin-33 (Protein kinase domain-containing protein;non-specific serine/threonine protein kinase)
- kin-34 (non-specific serine/threonine protein kinase)
- ksr-1 (Kinase suppressor of Ras A)
- lin-45 (Raf homolog serine/threonine-protein kinase)
- lrk-1 (Leucine-rich repeat serine/threonine-protein kinase 1)
- mak-1 (MAP kinase-activated protein kinase mak-1)
- mak-2 (MAP kinase-activated protein kinase mak-2)
- mek-5 (mitogen-activated protein kinase kinase)
- mlck-1 (Protein kinase domain-containing protein)
- mnk-1 (MAP kinase-interacting serine/threonine-protein kinase mnk-1)
- pek-1 (Eukaryotic translation initiation factor 2-alpha kinase pek-1)
- phkg-1 (Protein kinase domain-containing protein;phosphorylase kinase)
- pik-1 (Pelle-like serine/threonine-protein kinase pik-1)
- pkg-2 (Protein kinase domain-containing protein;cGMP-dependent protein kinase)
- riok-2 (Serine/threonine-protein kinase RIO2)
- rskn-1 (Putative ribosomal protein S6 kinase alpha-1;Ribosomal protein S6 kinase)
- sek-3 (mitogen-activated protein kinase kinase)
- sek-4 (mitogen-activated protein kinase kinase)
- sek-5 (mitogen-activated protein kinase kinase)
- T24D5.4 (non-specific serine/threonine protein kinase)
- ttn-1 (Ig-like domain-containing protein;Titin;Titin homolog)
- txt-2 (non-specific serine/threonine protein kinase)
- wee-1.1 (Membrane-associated tyrosine- and threonine-specific cdc2-inhibitory kinase wee-1.1)
- Y38E10A.8 (Protein kinase domain-containing protein)
- Y43D4A.6 (non-specific serine/threonine protein kinase)
- Y51B9A.9 (Protein kinase domain-containing protein)
- Y60A3A.16 (non-specific serine/threonine protein kinase)

Genes annotated directly: enables, IEA; IBA (116):
- Y65B4A.9 (Protein kinase domain-containing protein)
- C56G2.5 (Protein kinase domain-containing protein)
- citk-2 (Phorbol-ester/DAG-type domain-containing protein)
- T11F8.4 (non-specific serine/threonine protein kinase)
- mrck-1 (Serine/threonine-protein kinase mrck-1;non-specific serine/threonine protein kinase)
- Y111B2A.1 (Protein kinase domain-containing protein)
- ZK524.4 (SNF-related serine/threonine-protein kinase)
- F26A1.3 (non-specific serine/threonine protein kinase)
- C50F4.10 (non-specific serine/threonine protein kinase)
- C38C3.4 (non-specific serine/threonine protein kinase)
- mtk-1 (Protein kinase domain-containing protein)
- M03C11.1 (Protein kinase domain-containing protein)
- flr-4 (Serine/threonine-protein kinase flr-4)
- F39F10.3 (non-specific serine/threonine protein kinase)
- Y38H8A.4 (Protein kinase domain-containing protein)
- prk-2 (Serine/threonine-protein kinase prk-2)
- nekl-4 (Serine/threonine-protein kinase D1044.8)
- ttbk-8.1 (non-specific serine/threonine protein kinase)
- K06H7.8 (Putative serine/threonine-protein kinase K06H7.1)
- unc-82 (Protein kinase domain-containing protein)
- cst-2 (Serine/threonine-protein kinase cst-1)
- F39F10.2 (non-specific serine/threonine protein kinase)
- hpk-1 (Homeodomain-interacting protein kinase 1)
- gskl-2 (Protein kinase domain-containing protein)
- T19D12.5 (non-specific serine/threonine protein kinase)
- C01C4.3 (Protein kinase domain-containing protein;Putative serine/threonine-protein kinase C01C4.3)
- spe-6 (Serine/threonine-protein kinase spe-6)
- W02B12.12 (Protein kinase domain-containing protein)
- F52C12.6 (Protein kinase domain-containing protein;non-specific serine/threonine protein kinase)
- ttbk-5 (non-specific serine/threonine protein kinase)
- pkn-1 (protein kinase C)
- tlk-1 (Protein kinase domain-containing protein;Serine/threonine-protein kinase tousled-like 1)
- D2045.5 (non-specific serine/threonine protein kinase)
- ZK507.1 (Putative serine/threonine-protein kinase ZK507.1)
- wnk-1 (Serine/threonine-protein kinase WNK)
- ttbk-2.2 (non-specific serine/threonine protein kinase)
- ttbk-7 (Protein kinase domain-containing protein)
- gskl-1 (Protein kinase domain-containing protein;Putative serine/threonine-protein kinase gskl-1)
- C34B2.3 (Protein kinase domain-containing protein)
- F52B5.2 (Protein kinase domain-containing protein)
- kin-4 (non-specific serine/threonine protein kinase)
- F22F1.2 (non-specific serine/threonine protein kinase)
- nekl-2 (Serine/threonine-protein kinase nekl-2)
- pak-1 (Serine/threonine-protein kinase pak-1)
- ZC373.3 (non-specific serine/threonine protein kinase)
- C44H4.6 (Protein kinase domain-containing protein)
- W06F12.3 (non-specific serine/threonine protein kinase)
- ttbk-8.2 (non-specific serine/threonine protein kinase)
- prpf-4 (Serine/threonine-protein kinase PRP4 homolog)
- dapk-1 (Death-associated protein kinase dapk-1;non-specific serine/threonine protein kinase)
- Y106G6E.1 (Protein kinase domain-containing protein)
- E02H4.6 (non-specific serine/threonine protein kinase)
- C27D6.11 (Protein kinase domain-containing protein)
- aak-2 (5'-AMP-activated protein kinase catalytic subunit alpha-2)
- Y39G8B.5 (Protein kinase domain-containing protein)
- pak-2 (Serine/threonine-protein kinase pak-2)
- mig-15 (Serine/threonine-protein kinase mig-15)
- C03C10.2 (Putative casein kinase I C03C10.2)
- ZK596.2 (non-specific serine/threonine protein kinase)
- cdk-11.1 (Cyclin-dependent kinase 11.1)
- csnk-1 (Casein kinase I gamma)
- chkr-2 (non-specific serine/threonine protein kinase)
- C16A11.10 (Protein kinase domain-containing protein)
- nimk-1 (non-specific serine/threonine protein kinase)
- R02C2.1 (Protein kinase domain-containing protein)
- sel-5 (Serine/threonine-protein kinase sel-5)
- C25H3.1 (non-specific serine/threonine protein kinase)
- gck-4 (Protein kinase domain-containing protein)
- prk-1 (Serine/threonine-protein kinase 1)
- F21F3.2 (Protein kinase domain-containing protein)
- mpk-2 (Mitogen-activated protein kinase)
- T07F12.4 (Protein kinase domain-containing protein)
- aak-1 (5'-AMP-activated protein kinase catalytic subunit alpha-1)
- ikke-1 (Inhibitor of nuclear factor kappa-B kinase epsilon subunit homolog 1)
- T15B12.2 (non-specific serine/threonine protein kinase)
- rsks-1 (Ribosomal protein S6 kinase beta)
- C36B7.1 (dual-specificity kinase)
- tag-191 (Protein kinase domain-containing protein)
- C36B7.2 (Protein kinase domain-containing protein)
- rskn-2 (Putative ribosomal protein S6 kinase alpha-2;Ribosomal protein S6 kinase)
- ttbk-4 (non-specific serine/threonine protein kinase)
- M05D6.1 (Protein kinase domain-containing protein)
- pink-1 (Serine/threonine-protein kinase pink-1, mitochondrial)
- mekk-3 (non-specific serine/threonine protein kinase)
- riok-1 (Serine/threonine-protein kinase RIO1)
- K11C4.1 (non-specific serine/threonine protein kinase)
- F09C12.2 (Mitogen-activated protein kinase)
- ZK354.6 (non-specific serine/threonine protein kinase)
- riok-3 (Serine/threonine-protein kinase RIO3)
- kin-18 (Serine/threonine-protein kinase SULU)
- D2045.7 (non-specific serine/threonine protein kinase)
- atl-1 (Serine/threonine-protein kinase ATR;non-specific serine/threonine protein kinase)
- citk-1 (Phorbol-ester/DAG-type domain-containing protein)
- Y47G6A.13 (non-specific serine/threonine protein kinase)
- cdc-7 (non-specific serine/threonine protein kinase)
- R04A9.7 (Non-specific serine/threonine protein kinase)
- pkc-2 (Protein kinase C;Protein kinase C-like 2)
- F22H10.1 (non-specific serine/threonine protein kinase)
- ZC581.2 (non-specific serine/threonine protein kinase)
- nekl-1 (non-specific serine/threonine protein kinase)
- tag-344 (Protein kinase domain-containing protein)
- cat-6 (Protein kinase domain-containing protein)
- F33D11.7 (Protein kinase domain-containing protein)
- vps-15 (non-specific serine/threonine protein kinase)
- ZK666.8 (non-specific serine/threonine protein kinase)
- C08F8.6 (non-specific serine/threonine protein kinase)
- B0207.7 (Protein kinase domain-containing protein)
- ttbk-2.1 (non-specific serine/threonine protein kinase)
- zyg-8 (Serine/threonine-protein kinase zyg-8)
- Y106G6D.4 (Protein kinase domain-containing protein)
- ttbk-3 (non-specific serine/threonine protein kinase)
- F41G3.5 (non-specific serine/threonine protein kinase)
- F23C8.8 (Protein kinase domain-containing protein)
- F35C11.3 (Protein kinase domain-containing protein)
- K04C1.5 (non-specific serine/threonine protein kinase)
- R06A10.4 (Protein kinase domain-containing protein)

Genes annotated directly: enables, IBA (56):
B0198.3, B0218.5, bed-2, C05C12.1, C09D4.3, C14A4.13, C27D8.1, C28A5.6, C44C10.7, C49C8.1, C55B7.10, C56C10.6, cdk-11.2, ckk-1, D2024.1, F16B12.7, F25F2.1, F36H12.9, F38E1.3, F53C3.1, F54H5.2, F59A6.4, gakh-1, H05L14.1, heri-1,
hpo-11, htip-2, K02E10.7, K08H2.5, K09C6.2, K09C6.7, K09C6.8, K09E4.1, K11H12.9, kin-35, M7.7, madd-3, mapk-15, mbk-1, mes-1, plk-3, pmk-2, prde-1, R10D12.10, R13H9.6, sma-5, spe-55, T05A7.6, T05C12.1, ttbk-6,
W03G9.5, W09C3.1, Y39G8C.2, Y69F12A.1, Y71F9AL.2, ZK354.2

Shown not to apply (2):
- unc-15 (Paramyosin): enables, IBA
- Y53F4B.1 (Protein kinase domain-containing protein): enables, IBA

Complexes and other annotated entities (5):
- unc-51-atg-13 complex: enables, NAS PMID:15539493
- Beta-catenin-lit-1 complex: enables, IDA PMID:10380924
- Chromosomal passenger complex: enables, IDA PMID:12707312
- Atk-1/Akt-2/Sgk-1 protein kinase complex: enables, IDA PMID:15068796
- Cyclin-dependent protein kinase 5 holoenzyme complex: enables, NAS PMID:20510931

Further genes annotated to more specific terms (25):
daf-1, cmk-1, daf-4, Y73B6A.1, mlk-1, cdk-9, unc-43, ZK177.2, jnk-1, dlk-1, C04G2.10, cdk-8, VY10G11R.1, AC3.12, zak-1, cdk-12, C26E6.1, Y48B6A.10, F59E12.15, cdk-2, pdhk-2, pct-1, cdk-7, nsy-1, C06E4.5
